# Grepafloxacin

Organism: Homo sapiens
Source: Harmonizome dataset DrugBank Drug Targets
Set type: drug
Association: protein-drug associations by manual literature curation
Measurement: association by literature curation

Genes (8):
- ABCC1 (ATP binding cassette subfamily C member 1 (ABCC1 blood group))
- SLC22A6 (solute carrier family 22 member 6)
- SLC22A2 (solute carrier family 22 member 2)
- ABCC2 (ATP binding cassette subfamily C member 2)
- CYP3A4 (cytochrome P450 family 3 subfamily A member 4)
- CYP1A2 (cytochrome P450 family 1 subfamily A member 2)
- ABCB1 (ATP binding cassette subfamily B member 1)
- SLC22A5 (solute carrier family 22 member 5)

Link: http://www.drugbank.ca/drugs/DB00365
